Relations of Homo sapiens CALB1 in curated interaction databases, through Pathway Commons

CALB1 interacts with BOD1 (IntAct) [PMID 32814053]; CACNA1D (BioGRID) [PMID 17257825]; CASP3 (IntAct) [PMID 22982862]; GRIPAP1 (BioGRID) [PMID 33961781]; IKBKG (IntAct/BioGRID) [PMID 20098747]; IMPA1 (BioGRID/HPRD) [PMID 12176979]; IQCB1 (IntAct/BioGRID) [PMID 21565611]; MAPT (IntAct) [PMID 35063084]; RANBP9 (BioGRID/HPRD) [PMID 12684061]; TRIM67 (BioGRID) [PMID 36215168]; TRPV5 (IntAct/HPRD) [PMID 16763551]; TRPV6 (IntAct/HPRD) [PMID 16763551].